Compound: (-)-WAY 100135 dihydrochloride
Species: Homo sapiens
Database: Probes & Drugs

Targets (4):
- ADRA1B (adrenoceptor alpha 1B): biochemical pActivity 5.56
- ADRA1A (adrenoceptor alpha 1A): biochemical pActivity 5.56
- HTR1A (5-hydroxytryptamine receptor 1A): biochemical pActivity 6.36
- ADRA1D (adrenoceptor alpha 1D): biochemical pActivity 5.56
